Organism: Homo sapiens
Source: Enrichr library Rare Diseases GeneRIF ARCHS4 Predictions
Set type: genes associated with a disease
Resource: https://www.ncbi.nlm.nih.gov/gene/about-generif

Genes (200):
PPIA, STAG3L4, SNRPD3, CCT6A, CTSK, ELOC, FAM162A, EIF2S1, HNRNPAB, OAS1, SF3B6, ISG15, UBE2L3, SLC25A5, NDUFS3, FAM163A, TK1, PSMD7, CCT5, HNRNPA1P16, EIF6, GGCT, NOP16, CRABP2, CKS1B,
IFI35, PRDX1, RP11-256K7.1, SNRPA1, IFNB1, MRPL21, AC003080.4, TRIP13, MYL12B, GLRX2, NDUFS6, SEC61B, PHB1, SAMD9L, UTP11, SMIM15, IL27, PSMA3, NME2, PHOX2A, BOLA2B, HAND2, NOL7, PBK, BOLA3,
OAS2, TCP1, CIAPIN1, CYCS, PDCD5, MRPL32, GRPEL1, TSFM, EIF3I, DDX3X, IFIT2, EBNA1BP2, NDUFAB1, IFIT3, MRPL18, OASL, CYP26B1, UCHL3, EEF1E1, BRIX1, MRPL47, MRPL36, FRMD6, CXCL11, THOC7,
LSM3, PSMB2, TFAM, ADK, CXCL10, IFIT1, DHX58, CENPW, TIMM17A, PFDN2, MRPL14, NME1, IL15RA, RPL26L1, SBDSP1, UBE2T, PSMC1, COQ3, NHP2, PSMA1, GMNN, MRPS24, AK6, TIMM10, TIMM8A,
PSMD11, CCDC43, COA4, TIMM23, OAS3, PSMD14, TOMM5, MRTO4, ATP5PB, ZNRD2, RAMAC, PSMB7, SLIRP, KGD4, BMI1, METTL1, CMPK2, PSMA6, TRAV22, PUM3, CD274, SSBP1, MRPL24, CDC123, DRG1,
S100A11, CHRFAM7A, PSMA7, MRPS7, NOP10, DBH, PSMA4, TXN, CACYBP, RAN, BANP, TXNDC17, MRPS10, IFI44L, POMP, PSMB3, PSMB1, FASLG, MRPL13, PSMA5, NIP7, PARK7, RTRAF, SLAMF7, CAV1,
PSMA2, WDR43, PSMC2, SDHD, URAD, DDX21, TRMT10C, SNRPF, ACOD1, REXO2, USP18, RAB9A, PLSCR1, PAK1IP1, RSL1D1, MRPL17, NDUFB9, RP11-1035H13.3, MX1, PSMB5, ATP5PF, ABCE1, RIGI, MRPS30, IFIH1,
RPF2, ILF2, BOLA2, ALG6, HERC6, RPL36AL, SNRPG, GBP1, MICOS10, ANXA2, MRPS17, PDCD1LG2, STAT1, EIF1AX, TUBB6, SDHB, MRPL51, ANXA5, SAMD9, ZNFX1, SNRPC, ATP5MC1, GPATCH4, LAP3, NDUFA12

Gene list: Cartilage-hair hypoplasia
